Organism: Homo sapiens
Source: Gene Ontology annotations
Aspect: cellular component
Evidence codes: IBA biological aspect of ancestor; IDA direct assay; IEA electronic annotation; NAS non-traceable author statement

Genes annotated directly (18):
- DYNC2I2 (dynein 2 intermediate chain 2): located in, NAS PMID:36973253
- DYNC1H1 (dynein cytoplasmic 1 heavy chain 1): located in, NAS PMID:36973253
- DYNC2LI1 (dynein cytoplasmic 2 light intermediate chain 1): located in, NAS PMID:36973253
- TNP1 (transition protein 1): is active in, IBA | located in, IEA
- DYNLT2B (dynein light chain Tctex-type 2B): located in, NAS PMID:36973253
- DYNLL2 (dynein light chain LC8-type 2): located in, NAS PMID:36973253
- DYNLL1 (dynein light chain LC8-type 1): located in, NAS PMID:36973253
- DYNC1I2 (dynein cytoplasmic 1 intermediate chain 2): located in, NAS PMID:36973253
- H1-9P (H1.9 linker histone, pseudogene): located in, IDA PMID:12920187
- DYNC1LI2 (dynein cytoplasmic 1 light intermediate chain 2): located in, NAS PMID:36973253
- DYNLT1 (dynein light chain Tctex-type 1): located in, NAS PMID:36973253
- DYNLRB2 (dynein light chain roadblock-type 2): located in, NAS PMID:36973253
- DYNC2H1 (dynein cytoplasmic 2 heavy chain 1): located in, NAS PMID:36973253
- DYNC2I1 (dynein 2 intermediate chain 1): located in, NAS PMID:36973253
- SYCP1 (synaptonemal complex protein 1): is active in, IBA | located in, IEA
- DYNLT3 (dynein light chain Tctex-type 3): located in, NAS PMID:36973253
- DYNC1I1 (dynein cytoplasmic 1 intermediate chain 1): located in, NAS PMID:36973253
- DYNC1LI1 (dynein cytoplasmic 1 light intermediate chain 1): located in, NAS PMID:36973253

Genes annotated directly: located in, IEA (11):
- TRIP13 (thyroid hormone receptor interactor 13)
- REC8 (REC8 meiotic cohesin complex component)
- ACTL7A (actin like 7A)
- HSPA2 (heat shock protein family A (Hsp70) member 2)
- TERF2 (telomeric repeat binding factor 2)
- RPA1 (replication protein A1)
- TCFL5 (transcription factor like 5)
- TOPBP1 (DNA topoisomerase II binding protein 1)
- MLH1 (mutL homolog 1)
- H2AX (H2A.X variant histone)
- ACTRT3 (actin related protein T3)

Complexes and other annotated entities (8):
- Dynein-1 complex, variant 5: located in, NAS PMID:36973253
- Dynein-1 complex, variant 6: located in, NAS PMID:36973253
- Dynein-1 complex, variant 7: located in, NAS PMID:36973253
- Dynein-1 complex, variant 8: located in, NAS PMID:36973253
- Dynein-2 complex, light-chain variant 5: located in, NAS PMID:36973253
- Dynein-2 complex, light-chain variant 6: located in, NAS PMID:36973253
- Dynein-2 complex, light-chain variant 7: located in, NAS PMID:36973253
- Dynein-2 complex, light-chain variant 8: located in, NAS PMID:36973253

GO term: male germ cell nucleus
The nucleus of a male germ cell, a reproductive cell in males.
Identifier: GO:0001673
Synonyms: male germ-cell nucleus
Parent terms: is a germ cell nucleus
